Organism: Homo sapiens
Source: ChEA3 tissue library, lymphatic
Content: genes co-expressed with the factor in samples of this tissue

Co-expressed genes (300):
FOXN1, DEFA6, FAM163A, CCL25, ST8SIA2, DMRT2, ASCL1, TBATA, SLC46A2, AC104389.2, CYP26B1, KRT19P1, PSMB11, PRSS16, PRKCG, HES3, KRT5, COL17A1, JPH1, EPX, FOXO6, SMPD3, IRS4, S100A14, KRT31,
CD1B, RP1-37N7.5, CALN1, ZBED2, NAT14, AGTR2, GRAP2, FATE1, SLIT1, CD1E, EMILIN3, OLFM3, RAG1, ADA, HS3ST6, CLEC2L, GAL3ST4, RAB42, GJB6, PNMA8A, CBX2, ELOVL4, OR7E122P, RP11-872D17.8, OR10AC1,
NTF4, MAPK4, SSTR3, EPHB6, PAFAH2, RAG2, STMN1, CIB2, PTCRA, MTA3, ANHX, GABRA1, LSM3P3, NKAIN4, TP63, STOX1, LIN28B, PKP1, CSH1, CCR9, RPS18P9, UHRF1, CRIPTO, KRT32, GAS2L1P1,
TMEM72, ZNF750, IL17REL, IL36A, CD1A, ABCD3, TERT, PLEK2, CD8B, DSC3, CNTNAP2, DEFA8P, HDAC7, ADORA2A, PRL, CHRM2, NXPH2, TCF7, PITPNM2, SLC17A8, DDR1, PABPC4L, COL27A1, TRBV4-3, C11orf16,
FBXL12, MYB, TRBV4-1, SSBP3, DSG3, DLEU7, CAPN11, CAPN6, RPL3P7, GSE1, LETM1, TRBV12-4, PTP4A2, CAPSL, SLC7A3, CD4, TUBB, CD3G, PTGDR2, CST4, PSIP1, CTB-147C22.3, GLI2, KCNIP3, FOXD4L3,
SLC27A6, BHLHE23, CFC1, TMPO, HMGN2, CDH3, SLC35F3, C22orf31, PTK7, EPHA1, AQP3, AXIN2, NUCB2, TRBV5-1, PLTP, COL26A1, TRBC2, KCNA1, NREP, NPPC, PDYN, H1-10, TOP2A, WNK2, PNMA8B,
UGT3A2, PPP2R3B, PTPRD, CRYGN, MAP1A, MAL, GPC2, E2F2, DCC, CYMP, LZTFL1, ITM2A, SH3TC1, LMNB1, HMGB1, PEX5, CD3E, TRBV12-3, IGF2BP1, IGDCC4, TRBV12-5, NEUROG1, SAMD1, COL6A6, KRT8P8,
CYP2U1, TCF12, NNAT, TSC22D1, KREMEN2, PAX9, GALNT7, IKZF2, CCDC8, SH2D1A, SIX2, TRBV9, LIG4, CHRNA3, EPHX2, HAO2, TRBV7-2, CBFA2T3, HOMER2P2, SOX4, XCR1, LEF1, EDEM1, FRMD1, ZNF496,
COL11A2, AC016708.2, SOWAHA, RHPN1, MOB1B, LAIR1, UTF1, CD1C, CTD-2105E13.6, NRK, CCR12P, ADGRB2, CTCF, CLEC1A, NLGN4X, PLCL1, TFDP2, THEMIS, APBB1IP, TRBV4-2, SMARCA4, ARHGAP19, NPTX1, ENTHD1, NSD2,
ADGRG2, TRBV20-1, GPR31, NPFFR2, LBR, HNRNPA1, IRS1, CTB-60B18.23, PXYLP1, SCAI, SH2D7, SLC29A1, PLXDC1, ELFN1, DGKA, ACTG1, MEST, SBK1, TRBV6-1, SMC4, KLF13, KRT33B, PPP1R1C, DPP6, LY75,
RMND5A, RP1-232L24.2, TRBV6-5, RIPK4, RNASEH2B, SERPINB12, PITHD1, CD8A, HSPA8P20, TYMS, BCL11B, TTC7A, NPM1P47, CDT1, SRY, GUCY2F, PTMA, CAMK4, OR10R1P, HTR5A, LRRC14B, MNS1, KIAA1549, KRT15, TRBV10-3,
ATP10B, KCNA2, CTB-14A14.2, CCL19, RBBP4, TRAV2, SCN2B, ZNRF1, RPL23AP14, SLC18A2, CHD4, RAD21, IDH3A, GRSF1, TPX2, AIRE, NCAPD2, SMIM24, VIPR2, TRBV6-2, RFLNB, MKI67, ARHGAP42, HIRA, KRT8P11

Transcription factor: PAX1 (paired box 1)
